resistance to chemicals: normal (radicicol)
Candida albicans SC5314, Candida Genome Database phenotype annotations

Parent terms: is a resistance to chemicals: normal

Genes whose perturbation gives this phenotype (1):
- CDR2 (Cdr2p): null, homozygous diploid, classical genetics PMID:34143207
